GOBP_PROTEIN_MATURATION
Homo sapiens, MSigDB 2026.2.Hs, GO biological process

protein maturation

Exact source: GO:0051604

Members (606):
AIP, TFR2, RUVBL2, APH1B, TTC4, HSPB2, PRNP, ZMPSTE24, ZMYND10, ECE1, CCT8L2, C1RL, HHAT, PDCL2, BAG5, NAA60, TUBA1A, TSC1, PGAP2, SRGN, SEC11B, NAA11, RANBP2, AZU1, NUDCD2,
SIL1, SLC30A5, IMMP2L, HSPB1, PCSK6, ATF6, PIK3C3, DPP4, PPIG, MAFB, PDCL3, NAA80, PPIA, TMPRSS11B, BACE2, RBX1, PGAP1, GRPEL2, UBAC1, CCS, ADAMTS13, SNX12, GZMA, ADAM8, CLN3,
TBCD, PCSK2, RHBDD1, HPR, PDRG1, KLK1, CCT7, ENGASE, LYRM7, HSPA4L, ECE2, GAS1, PPIF, TESC, DHH, ZNG1A, BAG2, NLRP7, HSPA2, GP5, CIAO2A, ZDHHC20, CWC27, P4HB, MYRFL,
STOML2, ANPEP, DNAJC3, MIPEP, TXNDC5, KLK2, CANX, PRSS22, CFD, METAP2, ECEL1, TBCC, BAG3, ZNG1E, KLK15, HSP90AA5P, BCHE, CTSZ, BAG4, BAG1, ARV1, ATG4D, YME1L1, CASP6, CCT4,
CD74, HSPA14, F8, PLAT, ANP32E, CISD1, IKBKB, HPN, NUDC, QSOX1, MAGEA3, PIGO, ATG4C, CTSL, TYSND1, RNF139, PARP1, UGGT1, PPIAL4E, MBTPS1, C2, DNAJB12, AHSA1, MYRF, TMPRSS4,
PRSS27, TMPRSS15, CMC1, HSPA8, RHBDF2, HSPA6, PRSS58, GGT1, CTSS, HSP90AB1, DPM1, PPIAL4G, KLKB1, CHORDC1, PIGT, REN, PIGB, DNAJB2, HSP90AA4P, GDPD2, NLRC4, PFDN4, TSPAN5, GZMK, PSEN1,
C1S, VBP1, FKBP1A, PCSK4, ACE2, PCSK1N, MBOAT4, GRN, HSP90AB4P, DNAJA1, HSP90AB3P, PIGF, PPIAL4C, LONP2, CASP4, ALG12, ERP27, TMPRSS7, PCSK9, ZPR1, NAA20, MMP16, PCSK5, APCS, PREP,
CRTAP, FAM111A, CHCHD4, PPIL1, PPIAL4A, FNTA, LIPT1, SDF2, LMAN2L, THBS1, TMPRSS6, MASP1, CDC123, TMPRSS12, F3, CWH43, DOHH, MPPE1, PPIC, ENO1, BOLA2B, GP1BA, MESD, PGGT1B, CTSG,
ASTL, CTSH, CALR, ENPEP, PPIL3, HSPH1, HCCS, HPSE, OGT, FKBP9, KLK12, DNAJB5, PIGX, NPPA, S100A10, DNAJC24, FKBP10, PPID, ANGPTL8, KLK8, PGK1, SERPINF2, PPIL2, RUNX1, DNAJB11,
TMPRSS9, NFYC, PAM, HSP90B2P, C1R, HSPA4, LRRK2, LMF1, COA3, UNC45A, NMNAT3, DNAJA3, ADAM9, GGCX, TCP1, PPIH, METTL21A, NKTR, KEL, TNP2, ISCA2, TM2D3, MMP14, THBD, AFG3L2,
CCDC47, LGMN, GCSH, SHH, CPN1, FLNA, NLRP3, CPE, CLEC3B, ST13, HYPK, CSTL1, ATP6AP2, KLK7, GALNT2, PPIE, ERP29, MASP2, PPIAL4H, HM13, HTRA2, F10, GLRX5, PTGES3, CCT5,
PIGG, FKBP1C, SERPINE1, CAPN2, PFDN6, PFDN2, FXN, GZMM, CCT8L1P, PHEX, ACE, TNP1, TLL1, GP9, LTBP4, APLF, ATG4A, HSPA9, F5, MDM2, DNAJC21, DUOXA2, ASPRV1, CPD, CCT8,
HSP90AA1, KLK13, GZMH, LONP1, F7, KLK3, DNAJC18, CASP10, CISD3, TRAP1, PDIA2, CDC37, SCG5, POFUT3, WDR83OS, HP, GSK3B, ATG4B, UNC45B, PRPH2, ISCA1, MYH9, SACS, CCT2, DHPS,
POFUT2, ZNG1B, RP2, PRSS50, AHSA2P, HSPA1L, AGR2, PRSS51, HSPA13, BMP1, PDILT, HSPD1, CASP7, ADAM19, RAP1GDS1, CASP2, ACOT2, PARL, ARL2, PIGS, ZNG1F, ANXA2P2, MELTF, RASAL2, PRCP,
P3H1, KLK5, IBA57, NGLY1, FURIN, TSPAN14, PRSS55, PPIAL4D, KLK4, MMS19, NAA10, SERPINE2, ERO1A, FGB, FKBP1B, SPCS2, MKKS, BACE1, PTCH1, DNAJB1, SDHAF4, ST14, AANAT, BTRC, PIGC,
TMEM260, TOR1A, ANXA2, NPPC, APH1A, APOH, CDC37L1, FGA, PCSK7, CMA1, NAA16, CALR3, DNAJA2, DNAJB4, HGFAC, HDAC4, TMPRSS11A, HSPA1A, NDUFAB1, CASP1, PSEN2, CRYAB, YAE1, HSP90AB2P, TMPRSS5,
F11, PIGZ, ATOX1, CORIN, PDIA4, ADAM10, KLK11, HSPE1, IHH, MBTPS2, PRSS57, TLL2, ADAM17, PRSS41, SDF2L1, PTGES3L, SERPINH1, MME, UFSP1, PRSS8, PDIA6, KLK14, PMPCB, PRSS12, CPA3,
COX14, NPPB, DNAJB6, ZNG1C, PLAUR, PDCD5, TBCE, HSP90B1, YIPF5, KLK9, F12, FTMT, AKT1, NUDCD3, GRPEL1, PDIA3, HSPA5, CCT6B, CLGN, SPG7, DNAJB7, MPDU1, PGAP3, XPNPEP3, CCBE1,
CUZD1, PSENEN, DNAJC5, FN1, SNRNP70, SLC30A8, FKBP4, METAP1, RCE1, VSIR, SPCS1, GZMB, PISD, SPRTN, CPZ, SEC11A, GPAA1, MIR152, LMF2, HJV, DNLZ, RIC8B, CHAC1, F13B, DNAJA4,
HSPA1B, TSPAN15, PLA2G7, PGAP4, CASP9, MEP1A, LIPT2, MOGS, CIAO2B, DPM2, TMPRSS2, CIAO1, CSNK2A1, GP1BB, ERO1B, ACP4, BOLA3, PIGP, PRSS3, HSPBP1, DDI2, PIGW, FKBP6, QSOX2, DNAJB14,
AHSP, TMEM98, ATP23, TELO2, DNAJC7, KLK6, ACTMAP, TMPRSS11D, MMEL1, TBCA, FBLN1, PET100, RNF123, F2, TASP1, F13A1, HSPA7, DNAJC10, TMPRSS13, SPCS3, PPIAL4F, PIGN, NFU1, RIC3, TTC1,
NAA50, CASP8, CLN5, TMPRSS11E, PEX19, IMMP1L, KHSRP, PIGQ, PIGV, PIGL, CCT3, PLGRKT, AASDHPPT, FGG, PDIA5, ERP44, PSMD9, ADAMTS3, LIAS, ENTPD5, CASP3, LTO1, HSP90AA2P, SDE2, COX19,
SUFU, DNAJB8, CLPX, GAK, NAA15, PIGM, USP17L2, FKBP5, PRSS37, DNAJC4, TAPBP, PIGU, MECOM, PPIB, CASP5, KLK10, PRDM16, FKBP8, PMPCA, HSPB6, DNAJB13, PIGA, RIC8A, F9, TMPRSS3,
PBDC1, PIGY, TMPRSS11F, BOLA2, WIPF1, PIGH, NKD2, PIGK, PFDN5, DNAJC25, ATPAF2, NCSTN, PCSK1, TSPAN33, NNAT, PFDN1, CLU, CPM, SELENOF, CFI, CRYAA, OMA1, CFB, SEC11C, PIDD1,
QPCTL, GSN, CCT6A, MVP, DNAJC2, PLAU
